Phenotype: utilization of nitrogen source: decreased (ammonium)
Species: Saccharomyces cerevisiae S288C
Database: Saccharomyces Genome Database phenotype annotations
Parent terms: is a utilization of nitrogen source: decreased

Genes whose perturbation gives this phenotype (5):
- NPR2 (nitrogen permease regulating protein NPR2): null, classical genetics, about 40% of cells undergo lysis; surviving cells exhibit a long lag in resuming growth after shift  PMID:19521502; null, classical genetics, slower growth rate and cells grow to lower density with ammonium as nitrogen source PMID:20154027
- NPR1 (serine/threonine protein kinase NPR1): null, classical genetics PMID:26172854; reduction of function, classical genetics PMID:26172854
- PLC1 (phosphatidylinositol phospholipase C): null, classical genetics PMID:11119723
- ARG82 (inositol polyphosphate multikinase): null, classical genetics PMID:11119723
- NPR3 (Npr3p): null, classical genetics, about 40% of cells undergo lysis; surviving cells exhibit a long lag in resuming growth after shift  PMID:19521502
